# Elevated expression in Mast cells (cell type)

Organism: Homo sapiens
Source: Human Protein Atlas

Genes (375):
- A2M: (cell type enhanced, 302.4 nCPM)
- ABCA1: (cell type enhanced, 577.9 nCPM)
- ABCC4: (cell type enhanced, 410.3 nCPM)
- ACER3: (cell type enhanced, 568.3 nCPM)
- ACOT7: (cell type enhanced, 161.5 nCPM)
- ACSL4: (cell type enhanced, 1266.9 nCPM)
- ADAM12: (group enriched, 479.7 nCPM)
- ADAM8: (cell type enhanced, 46.8 nCPM)
- ADAMTS14: (cell type enhanced, 11.9 nCPM)
- ADAMTS7: (cell type enhanced, 40.5 nCPM)
- ADCYAP1: (cell type enriched, 647.2 nCPM)
- ADGRE5: (cell type enhanced, 362.4 nCPM)
- ADORA3: (group enriched, 1.2 nCPM)
- ADPRH: (cell type enhanced, 20.0 nCPM)
- ADRB2: (cell type enhanced, 138.8 nCPM)
- AKAP13: (cell type enhanced, 2690.7 nCPM)
- AKAP5: (cell type enhanced, 38.7 nCPM)
- AKNA: (cell type enhanced, 147.8 nCPM)
- ALOX5AP: (cell type enhanced, 942.5 nCPM)
- ALS2 (alsin Rho guanine nucleotide exchange factor ALS2): (cell type enhanced, 145.8 nCPM)
- AMHR2 (anti-Mullerian hormone receptor type 2): (cell type enhanced, 20.5 nCPM)
- ANKRD28: (cell type enhanced, 1229.0 nCPM)
- ANKRD44: (cell type enhanced, 580.9 nCPM)
- AP1S3: (cell type enhanced, 65.8 nCPM)
- AREG: (cell type enhanced, 5140.6 nCPM)
- ARHGAP18 (Rho GTPase activating protein 18): (cell type enhanced, 944.3 nCPM)
- ARHGAP25: (cell type enhanced, 210.8 nCPM)
- ARHGDIB: (cell type enhanced, 850.9 nCPM)
- ARHGEF6: (cell type enhanced, 249.4 nCPM)
- ARL11: (cell type enhanced, 16.8 nCPM)
- ARL4C: (cell type enhanced, 220.3 nCPM)
- ARSI: (cell type enhanced, 34.5 nCPM)
- ATP1A4: (cell type enhanced, 20.2 nCPM)
- ATP6V0A2: (cell type enhanced, 178.8 nCPM)
- ATP8B4: (cell type enhanced, 418.8 nCPM)
- B4GALT5: (cell type enhanced, 673.6 nCPM)
- BACE2: (cell type enhanced, 602.1 nCPM)
- BATF: (cell type enhanced, 640.1 nCPM)
- BIRC3: (cell type enhanced, 868.5 nCPM)
- BMP2K: (cell type enhanced, 822.1 nCPM)
- BNC2: (cell type enhanced, 528.0 nCPM)
- BST2: (cell type enhanced, 277.2 nCPM)
- BTD: (cell type enhanced, 306.1 nCPM)
- BTK: (cell type enhanced, 158.0 nCPM)
- BTN2A2: (cell type enhanced, 58.4 nCPM)
- C16orf54: (cell type enhanced, 33.8 nCPM)
- C1orf162: (cell type enhanced, 195.8 nCPM)
- C3AR1: (cell type enhanced, 71.2 nCPM)
- C5orf22: (cell type enhanced, 60.3 nCPM)
- CALB2: (cell type enhanced, 51.3 nCPM)
- CAPG: (cell type enhanced, 521.0 nCPM)
- CATSPER1: (cell type enhanced, 47.1 nCPM)
- CCDC141: (cell type enhanced, 121.5 nCPM)
- CCL4: (cell type enhanced, 39.2 nCPM)
- CCL4L2: (cell type enhanced, 9.7 nCPM)
- CD200R1: (cell type enhanced, 35.2 nCPM)
- CD22: (cell type enhanced, 129.2 nCPM)
- CD274: (cell type enhanced, 61.3 nCPM)
- CD300A: (cell type enhanced, 48.8 nCPM)
- CD300C: (cell type enhanced, 7.3 nCPM)
- CD33 (CD33 molecule): (cell type enhanced, 46.8 nCPM)
- CD37: (cell type enhanced, 396.0 nCPM)
- CD44: (cell type enhanced, 1993.4 nCPM)
- CD48: (cell type enhanced, 186.6 nCPM)
- CD69: (group enriched, 3282.2 nCPM)
- CD82: (cell type enhanced, 244.1 nCPM)
- CD83: (cell type enhanced, 579.1 nCPM)
- CD84 (CD84 molecule): (cell type enhanced, 209.6 nCPM)
- CDC42EP3: (cell type enhanced, 314.0 nCPM)
- CDK15: (cell type enriched, 392.4 nCPM)
- CDK17: (cell type enhanced, 390.7 nCPM)
- CHN2 (chimerin 2): (cell type enhanced, 1230.1 nCPM)
- CKLF: (cell type enhanced, 258.9 nCPM)
- CLDN20: (cell type enhanced, 13.8 nCPM)
- CLEC12A: (cell type enhanced, 78.9 nCPM)
- CMA1: (cell type enriched, 160.7 nCPM)
- CNRIP1: (cell type enhanced, 131.9 nCPM)
- COL13A1: (cell type enhanced, 69.9 nCPM)
- COMMD3-BMI1: (cell type enhanced, 1.1 nCPM)
- CPA3: (cell type enriched, 3888.8 nCPM)
- CPM: (cell type enhanced, 1287.1 nCPM)
- CREM: (cell type enhanced, 724.0 nCPM)
- CRLF2 (cytokine receptor like factor 2): (cell type enriched, 235.3 nCPM)
- CSF1: (cell type enhanced, 343.1 nCPM)
- CSF2: (cell type enhanced, 13.9 nCPM)
- CST7: (cell type enhanced, 160.9 nCPM)
- CTNNBL1: (cell type enhanced, 513.8 nCPM)
- CTSG: (group enriched, 834.6 nCPM)
- CTTNBP2: (cell type enhanced, 355.4 nCPM)
- CYSLTR1: (cell type enhanced, 61.9 nCPM)
- CYTH3: (cell type enhanced, 263.2 nCPM)
- CYTH4: (cell type enhanced, 54.4 nCPM)
- DENND4A: (cell type enhanced, 1001.2 nCPM)
- DHRS9: (cell type enhanced, 120.7 nCPM)
- DOCK10: (cell type enhanced, 714.0 nCPM)
- DUSP10 (dual specificity phosphatase 10): (cell type enhanced, 210.8 nCPM)
- DUSP6: (cell type enhanced, 284.5 nCPM)
- DYNLT5: (cell type enhanced, 69.9 nCPM)
- EDARADD: (cell type enhanced, 139.0 nCPM)
- EEIG2: (cell type enhanced, 157.8 nCPM)
- EGR3 (early growth response 3): (cell type enhanced, 83.9 nCPM)
- ELL2: (cell type enhanced, 2267.5 nCPM)
- ELMO1: (cell type enhanced, 892.9 nCPM)
- EMID1: (cell type enhanced, 46.9 nCPM)
- EMILIN2: (cell type enhanced, 220.2 nCPM)
- EMP3: (cell type enhanced, 672.5 nCPM)
- ENPP3 (ectonucleotide pyrophosphatase/phosphodiesterase 3): (cell type enhanced, 393.7 nCPM)
- ENSG00000239395: (cell type enhanced, 1.0 nCPM)
- ENSG00000250644: (cell type enhanced, 3.6 nCPM)
- ENSG00000254979: (cell type enhanced, 3.7 nCPM)
- ENSG00000267561: (cell type enhanced, 2.1 nCPM)
- ENSG00000283321: (cell type enhanced, 11.6 nCPM)
- ENSG00000290149: (cell type enhanced, 33.5 nCPM)
- ENTHD1: (cell type enhanced, 29.6 nCPM)
- ERG: (cell type enhanced, 136.2 nCPM)
- EVI2A: (cell type enhanced, 17.8 nCPM)
- FAM107B: (cell type enhanced, 922.0 nCPM)
- FAM124B: (cell type enhanced, 11.1 nCPM)
- FCER1G: (cell type enhanced, 778.2 nCPM)
- FDX1: (cell type enhanced, 405.8 nCPM)
- FER: (cell type enhanced, 2092.3 nCPM)
- FFAR3: (cell type enhanced, 8.8 nCPM)
- FOSB: (cell type enhanced, 1960.3 nCPM)
- FXYD5: (cell type enhanced, 450.8 nCPM)
- GAB3: (cell type enhanced, 72.2 nCPM)
- GABPB1: (cell type enhanced, 346.4 nCPM)
- GALC: (cell type enhanced, 482.4 nCPM)
- GALNT6 (polypeptide N-acetylgalactosaminyltransferase 6): (cell type enhanced, 177.9 nCPM)
- GAPT: (cell type enhanced, 67.2 nCPM)
- GAS7: (cell type enhanced, 319.8 nCPM)
- GATA1: (cell type enhanced, 32.3 nCPM)
- GATA2: (cell type enhanced, 769.7 nCPM)
- GCNT4: (cell type enhanced, 48.8 nCPM)
- GCSAML: (cell type enhanced, 228.9 nCPM)
- GFI1: (cell type enhanced, 10.7 nCPM)
- GLOD5: (cell type enhanced, 74.6 nCPM)
- GNPTAB: (cell type enhanced, 400.7 nCPM)
- GPAT3: (cell type enhanced, 331.5 nCPM)
- GPR141: (cell type enhanced, 8.6 nCPM)
- GPR150: (cell type enhanced, 2.6 nCPM)
- GPR42: (cell type enhanced, 8.6 nCPM)
- GPR65: (cell type enhanced, 547.0 nCPM)
- GSTM2: (cell type enhanced, 64.3 nCPM)
- GSTM5: (cell type enhanced, 342.8 nCPM)
- HAVCR2: (group enriched, 67.9 nCPM)
- HDC: (cell type enhanced, 471.4 nCPM)
- HEY1: (cell type enhanced, 45.4 nCPM)
- HPGD: (cell type enhanced, 1378.9 nCPM)
- HPGDS: (group enriched, 1807.1 nCPM)
- HRH4: (cell type enhanced, 9.5 nCPM)
- HS6ST1: (cell type enhanced, 213.3 nCPM)
- ID2: (cell type enhanced, 839.8 nCPM)
- IGFLR1: (cell type enhanced, 7.7 nCPM)
- IKZF1: (cell type enhanced, 347.8 nCPM)
- IKZF3 (IKAROS family zinc finger 3): (group enriched, 165.0 nCPM)
- IL13: (cell type enhanced, 87.0 nCPM)
- IL18R1: (group enriched, 1307.9 nCPM)
- IL2RA: (cell type enhanced, 61.2 nCPM)
- IL33R: (group enriched, 329.3 nCPM)
- IL4R: (cell type enhanced, 319.7 nCPM)
- IL5: (cell type enhanced, 12.2 nCPM)
- IL5RA: (cell type enhanced, 71.9 nCPM)
- IL9R (interleukin 9 receptor): (cell type enhanced, 14.6 nCPM)
- INKA1: (cell type enhanced, 37.6 nCPM)
- INSYN2B: (cell type enhanced, 49.6 nCPM)
- IRGM: (cell type enhanced, 13.8 nCPM)
- ITGA9: (cell type enhanced, 359.1 nCPM)
- ITGAM: (cell type enhanced, 82.2 nCPM)
- ITGAX: (cell type enhanced, 195.6 nCPM)
- ITK: (cell type enhanced, 125.3 nCPM)
- ITM2A: (cell type enhanced, 160.3 nCPM)
- ITPKB: (cell type enhanced, 175.9 nCPM)
- JUND: (cell type enhanced, 1959.4 nCPM)
- KDM6B: (cell type enhanced, 321.6 nCPM)
- KIAA1549: (cell type enhanced, 420.7 nCPM)
- KIF13B: (cell type enhanced, 697.4 nCPM)
- KIT: (cell type enhanced, 1765.7 nCPM)
- KLHDC7B: (cell type enhanced, 7.8 nCPM)
- KLHL6: (cell type enhanced, 74.6 nCPM)
- KLRG1: (cell type enhanced, 135.4 nCPM)
- LACTB: (cell type enhanced, 128.9 nCPM)
- LAPTM4A (lysosomal protein transmembrane 4 alpha): (cell type enhanced, 1132.1 nCPM)
- LAPTM5: (cell type enhanced, 537.9 nCPM)
- LAT (linker for activation of T cells): (cell type enhanced, 5.0 nCPM)
- LAT2: (cell type enhanced, 199.4 nCPM)
- LAX1: (cell type enhanced, 226.7 nCPM)
- LEO1: (cell type enhanced, 244.2 nCPM)
- LFNG: (cell type enhanced, 32.6 nCPM)
- LIF: (cell type enhanced, 115.5 nCPM)
- LMNA: (cell type enhanced, 2669.0 nCPM)
- LPCAT2: (cell type enhanced, 248.5 nCPM)
- LPXN (leupaxin): (cell type enhanced, 181.6 nCPM)
- LTC4S: (cell type enhanced, 284.8 nCPM)
- LXN: (cell type enhanced, 130.4 nCPM)
- MACIR: (cell type enhanced, 61.8 nCPM)
- MANBA (mannosidase beta): (cell type enhanced, 282.6 nCPM)
- MAOB (monoamine oxidase B): (cell type enhanced, 276.5 nCPM)
- MAPK1: (cell type enhanced, 608.3 nCPM)
- MAPK6: (cell type enhanced, 378.2 nCPM)
- MARCHF3: (cell type enhanced, 895.6 nCPM)
- MCTP1: (cell type enhanced, 529.1 nCPM)
- MCTP2 (multiple C2 and transmembrane domain containing 2): (cell type enhanced, 603.1 nCPM)
- MELTF: (cell type enhanced, 104.1 nCPM)
- METTL21A (methyltransferase 21A, HSPA lysine): (cell type enhanced, 126.4 nCPM)
- MFSD2B: (cell type enhanced, 22.4 nCPM)
- MIIP: (cell type enhanced, 69.8 nCPM)
- MITF: (cell type enhanced, 468.8 nCPM)
- MLPH: (cell type enhanced, 171.8 nCPM)
- MRGPRX2: (cell type enriched, 13.8 nCPM)
- MS4A2: (cell type enriched, 969.2 nCPM)
- MS4A4A: (cell type enhanced, 163.8 nCPM)
- MS4A4E (membrane spanning 4-domains A4E): (group enriched, 190.7 nCPM)
- MYADM: (cell type enhanced, 426.8 nCPM)
- MYB: (cell type enhanced, 70.4 nCPM)
- NDEL1: (cell type enhanced, 514.8 nCPM)
- NDST2: (cell type enhanced, 9.0 nCPM)
- NFKB1: (cell type enhanced, 2181.6 nCPM)
- NFKB2: (cell type enhanced, 93.3 nCPM)
- NFKBIA: (cell type enhanced, 2588.5 nCPM)
- NFKBID: (cell type enhanced, 203.5 nCPM)
- NMT2: (cell type enhanced, 189.7 nCPM)
- NOX3 (NADPH oxidase 3): (cell type enhanced, 4.8 nCPM)
- NR4A2: (cell type enhanced, 793.5 nCPM)
- NR4A3: (cell type enhanced, 738.8 nCPM)
- NSMCE1: (cell type enhanced, 240.5 nCPM)
- NTM: (cell type enhanced, 1326.0 nCPM)
- NTRK1: (cell type enhanced, 34.7 nCPM)
- OR14L1: (cell type enhanced, 8.6 nCPM)
- OR1B1: (cell type enhanced, 3.4 nCPM)
- OR1L8: (cell type enhanced, 6.6 nCPM)
- OR2C3: (cell type enhanced, 4.8 nCPM)
- OR8A1: (cell type enhanced, 2.5 nCPM)
- OR8B8: (cell type enriched, 1.1 nCPM)
- P2RX1: (cell type enhanced, 240.6 nCPM)
- P2RY14: (cell type enhanced, 178.3 nCPM)
- PAG1: (cell type enhanced, 612.7 nCPM)
- PAK1: (cell type enhanced, 501.7 nCPM)
- PALM2AKAP2: (cell type enhanced, 682.4 nCPM)
- PAQR3: (cell type enhanced, 139.1 nCPM)
- PAQR5: (cell type enhanced, 84.7 nCPM)
- PARP15: (cell type enhanced, 29.7 nCPM)
- PARP4: (cell type enhanced, 338.6 nCPM)
- PARVB: (cell type enhanced, 211.9 nCPM)
- PDCD1LG2: (cell type enhanced, 41.9 nCPM)
- PDE4A: (cell type enhanced, 256.9 nCPM)
- PDE7B: (cell type enhanced, 457.9 nCPM)
- PHF20: (cell type enhanced, 1108.7 nCPM)
- PHTF2: (cell type enhanced, 274.1 nCPM)
- PIK3IP1: (cell type enhanced, 131.8 nCPM)
- PIK3R6: (cell type enhanced, 112.9 nCPM)
- PLA2G2C: (cell type enhanced, 17.3 nCPM)
- PLIN2: (cell type enhanced, 854.8 nCPM)
- PNMT: (cell type enhanced, 188.4 nCPM)
- PPARD: (cell type enhanced, 268.2 nCPM)
- PRKX: (cell type enhanced, 658.3 nCPM)
- PRMT9: (cell type enhanced, 200.2 nCPM)
- PRR5: (cell type enhanced, 32.6 nCPM)
- PRSS12: (cell type enhanced, 69.0 nCPM)
- PTAFR: (cell type enhanced, 71.9 nCPM)
- PTGDR2: (cell type enhanced, 2.9 nCPM)
- PTGER4: (cell type enhanced, 73.5 nCPM)
- PTGS1: (cell type enhanced, 219.5 nCPM)
- PTGS2: (cell type enhanced, 391.0 nCPM)
- PTPN22: (cell type enhanced, 119.6 nCPM)
- PTPN7: (cell type enhanced, 108.9 nCPM)
- PZP: (cell type enhanced, 268.4 nCPM)
- RAB27B: (cell type enhanced, 618.3 nCPM)
- RAB33A (RAB33A, member RAS oncogene family): (cell type enhanced, 15.5 nCPM)
- RAB37: (cell type enhanced, 79.1 nCPM)
- RAB38: (cell type enhanced, 60.6 nCPM)
- RAB44: (cell type enhanced, 78.1 nCPM)
- RAC2: (cell type enhanced, 462.9 nCPM)
- RANBP2: (cell type enhanced, 554.3 nCPM)
- RASAL3: (cell type enhanced, 29.2 nCPM)
- RASSF5: (cell type enhanced, 175.2 nCPM)
- RBKS (ribokinase): (cell type enhanced, 212.1 nCPM)
- RD3: (cell type enhanced, 53.4 nCPM)
- REL (REL proto-oncogene, NF-kB subunit): (cell type enhanced, 802.4 nCPM)
- RELB: (cell type enhanced, 295.0 nCPM)
- RENBP (renin binding protein): (cell type enhanced, 98.0 nCPM)
- RFESD: (cell type enhanced, 42.1 nCPM)
- RFTN1: (cell type enhanced, 190.8 nCPM)
- RGS1 (regulator of G protein signaling 1): (cell type enhanced, 1605.9 nCPM)
- RGS13: (group enriched, 595.2 nCPM)
- RGS17: (cell type enhanced, 91.7 nCPM)
- RGS2 (regulator of G protein signaling 2): (cell type enhanced, 1540.0 nCPM)
- RGS21: (cell type enhanced, 4.4 nCPM)
- RHEX: (cell type enhanced, 699.4 nCPM)
- RHOH: (cell type enhanced, 1000.2 nCPM)
- RIN3: (cell type enhanced, 244.5 nCPM)
- RNF130: (cell type enhanced, 864.3 nCPM)
- RPS6KA5 (ribosomal protein S6 kinase A5): (cell type enhanced, 638.0 nCPM)
- RUNX3: (cell type enhanced, 81.1 nCPM)
- S100A4: (cell type enhanced, 1783.0 nCPM)
- S100A5: (cell type enhanced, 3.3 nCPM)
- S100G: (cell type enhanced, 1.2 nCPM)
- SEMA4A: (cell type enhanced, 391.9 nCPM)
- SGK1: (cell type enhanced, 617.1 nCPM)
- SH2B3: (cell type enhanced, 120.8 nCPM)
- SIGLEC10: (cell type enhanced, 15.7 nCPM)
- SIGLEC12 (sialic acid binding Ig like lectin 12): (cell type enhanced, 3.6 nCPM)
- SIGLEC6: (group enriched, 197.5 nCPM)
- SIGLEC8: (cell type enhanced, 32.0 nCPM)
- SKAP1: (cell type enhanced, 495.8 nCPM)
- SLAMF1: (cell type enhanced, 28.9 nCPM)
- SLC18A2 (solute carrier family 18 member A2): (cell type enhanced, 647.6 nCPM)
- SLC24A3: (cell type enhanced, 2522.0 nCPM)
- SLC2A3: (cell type enhanced, 611.2 nCPM)
- SLC38A11 (solute carrier family 38 member 11): (cell type enhanced, 223.9 nCPM)
- SLC43A3: (cell type enhanced, 6.8 nCPM)
- SLC8A3: (cell type enhanced, 263.2 nCPM)
- SLCO2B1: (group enriched, 527.7 nCPM)
- SOCS1: (cell type enhanced, 265.4 nCPM)
- SOX13: (cell type enhanced, 84.6 nCPM)
- SPN: (cell type enhanced, 1.3 nCPM)
- SRGN: (cell type enhanced, 7093.3 nCPM)
- ST8SIA1 (ST8 alpha-N-acetyl-neuraminide alpha-2,8-sialyltransferase 1): (cell type enhanced, 217.5 nCPM)
- ST8SIA6: (cell type enhanced, 206.2 nCPM)
- STAP1 (signal transducing adaptor family member 1): (cell type enhanced, 118.1 nCPM)
- STK17B: (cell type enhanced, 789.8 nCPM)
- STK4: (cell type enhanced, 467.2 nCPM)
- STX11: (cell type enhanced, 152.6 nCPM)
- STX3: (cell type enhanced, 291.9 nCPM)
- STXBP6 (syntaxin binding protein 6): (cell type enhanced, 462.2 nCPM)
- SVOPL: (cell type enhanced, 36.9 nCPM)
- SYAP1: (cell type enhanced, 832.0 nCPM)
- SYCP2L: (cell type enhanced, 60.4 nCPM)
- SYTL3: (cell type enhanced, 1831.3 nCPM)
- TAL1: (cell type enhanced, 42.9 nCPM)
- TAMALIN (trafficking regulator and scaffold protein tamalin): (cell type enhanced, 96.6 nCPM)
- TBC1D14: (cell type enhanced, 277.5 nCPM)
- TBXAS1: (cell type enhanced, 389.1 nCPM)
- TEC: (cell type enhanced, 164.4 nCPM)
- TENT5A: (cell type enhanced, 379.8 nCPM)
- TESPA1: (cell type enhanced, 207.4 nCPM)
- TG: (cell type enhanced, 56.9 nCPM)
- THAP2: (cell type enhanced, 50.3 nCPM)
- TLDC2: (cell type enhanced, 34.3 nCPM)
- TMC8: (cell type enhanced, 72.3 nCPM)
- TMEM154: (cell type enhanced, 206.6 nCPM)
- TMEM233: (group enriched, 236.6 nCPM)
- TMEM255B: (cell type enhanced, 45.0 nCPM)
- TMEM273: (cell type enhanced, 91.5 nCPM)
- TMEM44: (cell type enhanced, 119.0 nCPM)
- TMOD1 (tropomodulin 1): (cell type enhanced, 193.5 nCPM)
- TNFAIP3 (TNF alpha induced protein 3): (cell type enhanced, 2206.7 nCPM)
- TNFRSF4: (cell type enhanced, 49.6 nCPM)
- TNFRSF8: (cell type enhanced, 13.9 nCPM)
- TNFRSF9 (TNF receptor superfamily member 9): (cell type enhanced, 89.6 nCPM)
- TNIK: (cell type enhanced, 1227.3 nCPM)
- TPSAB1: (cell type enriched, 8486.5 nCPM)
- TPSB2: (cell type enriched, 13412.2 nCPM)
- TPSD1: (cell type enriched, 136.1 nCPM)
- TRAF1: (cell type enhanced, 53.3 nCPM)
- TRAF3IP3 (TRAF3 interacting protein 3): (cell type enhanced, 102.9 nCPM)
- TRAF5: (cell type enhanced, 96.1 nCPM)
- TRPV2: (cell type enhanced, 39.2 nCPM)
- TSC22D3: (cell type enhanced, 1534.2 nCPM)
- TSEN54: (cell type enhanced, 103.4 nCPM)
- TSPAN32 (tetraspanin 32): (cell type enhanced, 27.7 nCPM)
- TSPYL2: (cell type enhanced, 224.9 nCPM)
- TUBA1A: (cell type enhanced, 745.4 nCPM)
- TULP2: (cell type enhanced, 129.5 nCPM)
- TYROBP (transmembrane immune signaling adaptor TYROBP): (cell type enhanced, 614.0 nCPM)
- UTS2: (cell type enhanced, 38.9 nCPM)
- VAV1: (cell type enhanced, 132.0 nCPM)
- VIM: (cell type enhanced, 5504.7 nCPM)
- VWA5A: (cell type enriched, 500.0 nCPM)
- WASH6P: (cell type enhanced, 82.9 nCPM)
- WDR45B: (cell type enhanced, 399.5 nCPM)
- WNK3: (cell type enhanced, 159.7 nCPM)
- ZEB2: (cell type enhanced, 1484.8 nCPM)
- ZNF331: (cell type enhanced, 1137.2 nCPM)
- ZNF660: (cell type enhanced, 1.0 nCPM)
- ZNRF1: (cell type enhanced, 240.0 nCPM)
